Set: protein K48-linked ubiquitination
Species: Homo sapiens
Database: Harmonizome dataset GO Biological Process Annotations 2025
Description: A protein ubiquitination process in which a polymer of ubiquitin, formed by linkages between lysine residues at position 48 of the ubiquitin monomers, is added to a protein. K48-linked ubiquitination targets the substrate protein for degradation. (Gene Ontology, GO_0070936)
Link: http://amigo.geneontology.org/amigo/term/GO:0070936
Set type: biological process
Association: gene-biological process associations from curated gene annotations
Measurement: association by literature curation

Genes (92):
TOPORS, KLHL3, UBE2D4, UBE2G2, UBE2T, UBE2G1, BFAR, UBE2D3, FBXO38, RNF4, UBE2R2, FBXO45, CUL3, RNF146, HUWE1, SPSB3, NT5C2, CDC26, KBTBD6, CUL1, DTX3L, RNF216, CDC34, ANAPC16, ANAPC4,
UBE3A, UBE2C, ITCH, ZNRF1, CDC27, TRIM31, PELI1, UXT, AMFR, FBXO9, TRIM21, UBE2E1, RNF8, HACE1, UBE2B, UBE2D1, RNF152, UBE2A, UBR4, SYVN1, RNF5, UBE2E3, NEDD4L, UBE2K, UBE2E2,
TRIM65, MYCBP2, ARIH2, KBTBD7, ANAPC15, TRIM25, PRKN, IFI27, TRIM6-TRIM34, TTC3, TRIM45, ANAPC1, ANAPC11, ANAPC13, RNF187, KCMF1, ANAPC2, UBE3C, UBE2H, UBE2Q2, CDC16, ANAPC7, RFFL, TRIM55, ANAPC5,
DTX4, FBXO7, ZNRF2, UBE2D2, BTRC, ANAPC10, RBX1, RNF126, KBTBD2, RNF34, TNFAIP3, RNF6, SKP1, CDC23, MARCHF6, RNF115, UBR5
